Gene list: PMC7511582-Table 1.XLSX-Sheet1-Up Regulated Genes In HCMV Compared To Control
Species: Homo sapiens
Database: Enrichr library Rummagene signatures
Study: PMC7511582
Set type: gene sets mined from supplementary tables of open-access papers
Resource: https://rummagene.com/

Labelled up (455):
VGLL2, MSX1, MAFA, BATF3, IRAK2, DDR1, GBP3, NECTIN3, TSPAN13, TUBB2B, PAWR, EFR3B, BHLHE41, SLC41A2, CACNA1G, OXCT2, DPF1, APOBEC3D, GBP1, CD80, TLX3, CCL22, CLU, MAPRE3, IL23A,
MAFF, MEIS3, DPP4, BATF2, NKX3-1, ITGB8, CEBPE, IL4I1, ANKRD45, KCNK15, PARD3, RTP4, HHIPL1, EGR1, IFIT1, CCL8, PRKCH, NGFR, TBX3, IL15, ATF3, SLC25A4, GBP5, GNAZ, COL22A1,
NCF1C, TRAF5, LHX1, SPRY4, RAB3B, C1S, MX2, IFIT2, MMP12, CCL20, EID3, IFI44L, DLC1, MEX3A, KIR2DS3, ACTRT3, PROX1, CCL4, DOCK6, OAS2, GJA3, SMARCA1, STAT1, CAV2, GCH1,
RASGRP1, KIR2DL1, TGM1, KLF5, PKIG, APOBEC3F, CFB, MEIS3P1, ILDR2, NT5C3A, CAVIN1, IL1R2, OAS1, PTPN3, CEBPB, SIX3, CKB, C1R, KIAA1671, ALPK2, DYRK3, KIR2DP1, CILP2, MREG, LAG3,
SLCO4A1, TJP1, SLC35E4, MME, MED12L, CCL19, BTNL9, SERPING1, PAX8, APOBEC3B, BCL3, TNFRSF12A, UBE2L6, ADRA2C, RRAD, MARK1, KIR2DS2, WFS1, DYSF, CXCL13, PDE4B, KIR2DL4, KIR2DL5A, RAI14, HERC6,
NCF1, HESX1, ZC3H12A, RIGI, KIR2DL2, DLL3, SP110, ISG15, KIR3DL1, NCKAP1, SSTR2, SPHK1, SLC30A3, LAT, ETV3L, HSD17B14, RGS13, TMEM121, TFAP2C, BAMBI, IGSF1, CSF1, OAS3, APOL2, TNFRSF10C,
EPHA2, MGLL, HPCA, CSRNP1, KCNQ4, SPTBN2, SULT4A1, IFI27L1, TNFAIP6, LAMP3, DIXDC1, ORM2, DSG2, CCNO, SULF2, SHROOM3, PLXNB1, AREG, SRC, H2AC18, NTRK3, CAP2, ELOVL7, MAP1B, CCL3L3,
TNFRSF10D, CADM4, APOL3, APOBEC3G, DUSP8, IL1B, CCL3, BCL2A1, CACNA1E, GSTM3, TRIM69, COL5A3, SV2A, MORC4, CFH, NOTCH3, DMTN, NUPR1, HGD, NDRG4, CCDC85A, IL7R, CD82, MEIS3P2, OTOF,
PLAAT3, ITGB3, OASL, IFIT3, RBPMS, IGF2BP1, KIR2DS1, TUFT1, CXCL1, BEX1, USP41P, KIR2DS5, CXCL11, RND3, TLCD4, ADGRB1, AK4, HELZ2, IL1RN, PAX5, PDE9A, CHAC1, GBP2, CTTN, CNN3,
SLC38A5, GNG11, KITLG, UPP1, IFIT1B, SELL, TMEM54, CLDN23, CD274, GABBR1, PLPP2, MSRB3, ARHGEF5, INHBA, STX11, CCR7, S100A2, IFI27, LIPG, KIR3DL2, NKAIN1, CXCL2, SYNPO2, MMP19, GFPT2,
RHEBL1, RUFY4, KIR3DL3, FBLIM1, NCAM1, PLS1, TNFRSF10A, RNF19B, NEXN, BACE2, DTX3, PRLR, SGK1, CCL1, MEIOC, CCL18, TAP1, TM4SF19, HOXB7, HIVEP2, CMPK2, CCL4L2, PNMA2, ABTB2, CCL3L1,
KIR2DL5B, CASZ1, EPSTI1, ISG20, PTGES, KLF2, CYP27B1, TMCC2, BIRC3, AIFM2, CCL7, CAND2, IKZF3, LGALS3BP, MUC1, SEMA3C, GLIS3, NMB, TFPI2, GJB2, CCL4L1, MPDZ, PCDH1, TPRA1, CD48,
SMIM24, CTSK, PRTG, ORM1, RIMS2, FAP, PRKCE, YAP1, ULBP1, IER3, KIR3DP1, H2AC19, MET, MOCOS, STAP1, TMCC3, KLK10, NR1H3, C1QTNF1, CXCL10, INHBB, PTGER2, ICAM1, TAMALIN, P3H2,
S100A3, AK4P3, CHIT1, ULBP2, FAM169A, HOXA7, SCG5, EEF1A2, DUSP1, PLEKHA1, ELOVL4, AIM2, MT1X, CDC42BPA, AMOTL2, CLIC5, TLCD3A, USP18, CXCL3, IDO1, ARHGAP5, EPOP, WHRN, IFITM2, SCN1B,
MOXD1, PTK2, BEGAIN, IFI35, ZDBF2, B4GALNT1, SERPINE2, CGN, WWTR1, EPHB2, RORB, KIR2DL3, IFI27L2, ADM, HOXC6, AZIN2, SCARA3, TRAF1, GPR161, ENO2, PLEKHA4, LY6E, SMAD1, CCL2, FOSL1,
ITGA1, SYNE2, ANKRD1, XAF1, SULT1C2, MRAP2, ADA, GMPR, RNF157, OSBPL6, UCN2, APOL1, TDO2, SIX2, TIFAB, ULBP3, TNFSF13B, CA12, SLC6A9, TCF15, PHLDA2, SLC18A1, CCL5, NCF1B, KIR3DS1,
PATJ, SLC12A8, IFITM3, TNFSF10, BEX2, POU4F1, NPFFR2, CAV1, EFNB2, APOBEC3H, CD38, BRSK2, IFIH1, KIR2DS4, BCAR1, DUSP5, TNFRSF10B, MDK, PACSIN3, SOD2, RBPMS2, CRIP2, IFI44, PPM1K, CCND2,
SDC1, KCNS3, MT2A, ZNF853, CDC42EP2, SLC30A4, SDS, IFITM1, PTPRU, STC2, COL7A1, RSAD2, SEMA6B, SLAMF7, PARP9, LGALSL, CIB2, HAMP, ECE1, FAM162B, KHDRBS3, ACOD1, MAP1A, MX1, ITPR3,
PLSCR1, PANX2, ZC2HC1A, APOL4, IRF7
